Phenotype: Elevated urinary 3-hydroxyisobutyric acid level
Species: Homo sapiens
Database: Human Phenotype Ontology gene annotations
Description: The amount of 3-hydroxyisobutyric acid in the urine, normalized for urine concentration, is above the upper limit of normal.
Identifier: HP:6000607
Parent terms: is a Abnormal urine carboxylic acid level

Genes with this phenotype in their diseases (1):
- ALDH6A1 (aldehyde dehydrogenase 6 family member A1): methylmalonate semialdehyde dehydrogenase deficiency (OMIM:614105, 1/1)
